# Respiratory system_CT1_airway deuterosomal cell

Organism: Homo sapiens
Source: Harmonizome dataset HuBMAP ASCT+B Annotations
Set type: cell type
Association: gene-cell type associations from curated genetic association studies
Measurement: association by various assays and literature curation

Genes (10):
ELF3 CDH1 DEUP1 FOXJ1 TYMS FOXN4 EPCAM TSPAN1 CDC20B FXYD3

Link: http://purl.obolibrary.org/obo/CL_4033044
